Organism: Homo sapiens
Source: Rat Genome Database disease ontology annotations
Further genes annotated only to more specific terms: 2448
Evidence codes: ISS sequence or structural similarity

Genes annotated directly (1):
- FGFR3 (fibroblast growth factor receptor 3): ISS from MouseDO

Disease: autosomal dominant disease
An autosomal genetic disease that is characterized by the presence of one disease-associated mutation of a gene which is sufficient to cause the disease.
Identifier: DOID:0050736
Parent terms: is a autosomal genetic disease
Child terms with annotated genes: idiopathic pulmonary fibrosis (76); lacrimoauriculodentodigital syndrome 1 (3); Hailey-Hailey disease (1); multiple endocrine neoplasia type 2A (5); Andersen-Tawil syndrome (1); Frasier syndrome (1); pachyonychia congenita (4); campomelic dysplasia (1); Loeys-Dietz syndrome (13); Costello syndrome (8); Carney complex (2); monilethrix (3); maturity-onset diabetes of the young (118); Charcot-Marie-Tooth disease type 3 (5); congenital adrenal insufficiency (1); familial medullary thyroid carcinoma (4); Ullrich congenital muscular dystrophy (4); autosomal dominant nonsyndromic deafness (71); ADULT syndrome (1); acrokeratosis verruciformis (1); advanced sleep phase syndrome (9); hereditary systemic amyloidosis 2 (3); hereditary systemic amyloidosis 1 (2); Cowden syndrome 1 (5); Bart-Pumphrey syndrome (1); Beare-Stevenson cutis gyrata syndrome (1); Birk-Barel syndrome (2); Birt-Hogg-Dube syndrome (3); Blau syndrome (1); brachydactyly-syndactyly syndrome (1); branchiooculofacial syndrome (2); Brooke-Spiegler syndrome (1); polycystic liver disease (12); spastic ataxia 1 (1); paraganglioma (80); juvenile polyposis syndrome (8); proximal symphalangism (2); tarsal-carpal coalition syndrome (1); multiple cutaneous and mucosal venous malformations (2); multiple synostoses syndrome (4); familial encephalopathy with neuroserpin inclusion bodies (2); Muckle-Wells syndrome (2); Townes-Brocks syndrome (2); autosomal dominant hypophosphatemic rickets (1); visceral heterotaxy 2 (1); Charcot-Marie-Tooth disease axonal type 2JJ (1); myofibrillar myopathy 13 with rimmed vacuoles (1); congenital disorder of glycosylation type IIw (1); developmental and epileptic encephalopathy 112 (1); developmental and epileptic encephalopathy 114 (1); developmental and epileptic encephalopathy 119 (1); developmental and epileptic encephalopathy 120 (1); retinitis pigmentosa 102 (1); retinitis pigmentosa 103 (1); retinitis pigmentosa 104 (1); retinitis pigmentosa 105 (1); retinitis pigmentosa 106 (1); popliteal pterygium syndrome (3); autosomal dominant tubulointerstitial kidney disease (11); Timothy syndrome (1)
